Organism: Rattus norvegicus
Source: miEAA, GO Annotations indirect mature

microRNAs (3):
- rno-miR-181c-5p
- rno-miR-27a-3p
- rno-miR-199a-5p

microRNA set: positive regulation of nucleotide-binding oligomerization domain containing 1 signaling pathway (GO:0070430)
